# Pancolitis

Organism: Homo sapiens
Source: Enrichr library DisGeNET
Set type: genes associated with a disease
Resource: https://www.disgenet.org

Genes (21):
- TLR4 (toll like receptor 4)
- MKNK2 (MAPK interacting serine/threonine kinase 2)
- ABCC4 (ATP binding cassette subfamily C member 4 (PEL blood group))
- TP53 (tumor protein p53)
- ITGAM (integrin subunit alpha M)
- ABCB1 (ATP binding cassette subfamily B member 1)
- LAMC2 (laminin subunit gamma 2)
- TLR2 (toll like receptor 2)
- ABCC3 (ATP binding cassette subfamily C member 3)
- RBM45 (RNA binding motif protein 45)
- IL2 (interleukin 2)
- IL17A (interleukin 17A)
- HLA-DQB1 (major histocompatibility complex, class II, DQ beta 1)
- IL23R (interleukin 23 receptor)
- HLA-DRB1 (major histocompatibility complex, class II, DR beta 1)
- IL21 (interleukin 21)
- TNF (tumor necrosis factor)
- TLR1 (toll like receptor 1)
- MYO9B (myosin IXB)
- KRAS (KRas proto-oncogene, GTPase)
- TBC1D9 (TBC1 domain family member 9)
